Organism: Sus scrofa
Source: Gene Ontology annotations
Aspect: biological process
Evidence codes: IEA electronic annotation

Genes annotated directly (2):
- DAB2 (DAB adaptor protein 2): involved in, IEA
- DGKD (diacylglycerol kinase delta): involved in, IEA

GO term: positive regulation of clathrin-dependent endocytosis
Any process that activates or increases the frequency, rate or extent of clathrin-mediated endocytosis.
Identifier: GO:2000370
Synonyms: positive regulation of clathrin coated pit-dependent endocytosis; positive regulation of clathrin-mediated endocytosis
Parent terms: is a positive regulation of receptor-mediated endocytosis; is a regulation of clathrin-dependent endocytosis
Regulates: positively regulates clathrin-dependent endocytosis
